GO term: allantoin metabolic process
Species: Gallus gallus
Database: Gene Ontology annotations
Description: The chemical reactions and pathways involving allantoin, (2,5-dioxo-4-imidazolidinyl)urea, an intermediate or end product of purine catabolism.
Identifier: GO:0000255
Synonyms: allantoin metabolism
Parent terms: is a metabolic process
Aspect: biological process
Evidence codes: IEA electronic annotation

Genes annotated directly (2):
- NT5C1A (5'-nucleotidase, cytosolic IA): involved in, IEA
- XDH (xanthine dehydrogenase): involved in, IEA
